Organism: Homo sapiens
Source: Enrichr library DepMap WG CRISPR Screens Broad CellLines 2019
Set type: genes whose CRISPR knockout reduces the fitness of a cancer cell line
Resource: https://depmap.org/

Genes (384):
COX19, VPS26A, HNRNPD, TNS3, PTDSS1, BTAF1, ZNF511, SLC4A7, ITGA3, MRPS30, NME5, MAST1, NDUFAF1, SUSD4, MZT2A, MRPL44, RER1, ILK, NAA40, SMIM7, SRD5A3, TP53TG3C, TAF3, PEX6, CABP4,
TUBA4A, TRIP13, UBE2Z, ARPC2, PEF1, DPPA5, ADAMTS10, ATMIN, SET, ODR4, CAMLG, FAAP20, RPS26, CDK13, DNMT1, KLF7, HMCES, C1orf74, BLOC1S3, POLG, IMPA2, VPS37C, NPPA, HCRTR1, GADD45GIP1,
ATF1, TNPO1, KDM4A, MRM2, PSAT1, RTKN, PPP1R13L, PPP6R3, KLF5, GATB, GART, COX6A1, MRPL22, GOLGA2, MEPE, DHX30, ABT1, PAICS, FLOT1, TBP, GTF3C3, CWC25, SMARCA4, ATP2C1, VPS52,
MATK, KMT2B, H2BC3, TEAD4, KIAA2013, NAMPT, CAD, TMEM165, OBSL1, GMEB2, UBIAD1, TM7SF2, CARS2, CERS4, CYB561, APOC1, PDS5A, PRDX2, ASPM, HSPA1B, ERMN, SLC39A10, MZF1, GDI2, SNRPB2,
TRIP12, RBM33, GIP, REXO2, INO80B, ANKRD17, NSD1, MEIS3, INS, GUCA2A, AMD1, ATP5MC1, TFAP4, MTHFD1, COX11, HOXA5, LGALS3BP, NAIP, MAP1LC3A, OR4N2, SEMA6B, CSDE1, CWF19L1, TP53, COA3,
UPK2, LIMS1, TFB1M, XRCC1, KMT2D, ADGRA3, MCEE, ATP5PB, SREBF1, NDUFB7, PHYKPL, FMO1, C19orf25, PPCDC, TEAD3, OR7C2, EIF4E2, RPL26L1, CHRNA4, SLC44A3, NSMCE4A, NDUFAF7, PKN2, OR10C1, TYMS,
AMY2A, TM9SF2, SCO2, ASB6, WDR83, KHDC1, COXFA4, COG6, MTG1, HOXC6, CHLSN, HNRNPA1L2, DUSP11, PPP1R14B, NDUFS1, LCN10, ACSL3, OST4, PTCD1, TMT1A, RPUSD4, NDUFB2, WDR54, CAB39, CPAMD8,
MINDY2, JHY, RFFL, CIT, SSB, FANCM, DDX39A, KCTD10, PGCKA1, GSTA2, FANCI, COX10, FANCE, DNAJC2, SHLD1, KLF1, FANCF, SDHAF1, CTU1, MRPL23, SLC35E2A, UBE4B, PFAS, IDH3A, CXCL1,
PPIP5K2, MRPL37, DOCK6, DYNC1LI2, CLPX, ADAT3, ZNF69, RALGPS1, CTXN1, ZC3H11A, STT3A, BEND3, ANKS6, FCGR1BP, DCPS, EGFR, ZNF335, UBE2G2, IRS2, OVGP1, ERCC4, SWSAP1, FLII, GATC, KRTCAP2,
FUBP1, DLD, MATR3, SLC25A39, KIF20B, TRIM49C, PALM, CIROZ, DPY30, MYL6, RREB1, ARPP19, SPG21, MRPL24, MEN1, SMARCC1, STN1, FDX2, CHTOP, NEMF, SAP130, MRPL48, UQCR10, ZZZ3, CTBP2,
DNASE2, TMEM127, SMARCA5, ATP1B3, FIS1, OTX1, RNASEH2A, GOLGA8M, HSPA6, ARID3A, TRMT6, LENG1, RPL13A, OR7G2, HERC2, RBM18, ADAR, TAMALIN, PXN, MED16, UMPS, COMMD8, SLBP, COA6, KHDRBS1,
TEX22, ZNF155, KCNA10, WWTR1, WDR83OS, TDP2, CHST8, ACTR3, SHFL, LINC02875, USE1, DERL2, TRMT61A, MRM3, TMCO6, NDUFS8, IRF2BP2, UBE2C, FAAP100, ZNF629, DMKN, TIGD1, NISCH, LSM10, KIF20A,
NAGLU, FBXL12, ELP4, RIF1, UGCG, PEX14, UGP2, REXO1, MRPL46, FBN3, EMC6, FPGS, E2F3, DAZAP1, UXS1, MRPS28, GFPT1, IL24, CD1D, FAM229A, SOCS3, COX4I1, MRPS2, BET1, NARS2,
TRUB2, RPIA, FANCD2, DPH1, UPF3A, RAD1, TRIR, DAXX, P3H1, BRIP1, SP1, DHX29, LIG1, NDUFA5, CYP27B1, IGSF3, LIN54, DCAF15, ERCC1, GUCY2D, GPI, NPIPB5, GTF2H2, SMAGP, ASF1B,
RFK, PHGR1, BCAN, HOMER3, PA2G4, HS6ST1, EGLN3, CDYL, PMM2, RPL22L1, PDE12, HEXIM1, IPPK, C6orf15, PEX1, PIGB, C3orf38, ATIC, ZNF121, UFSP2, NCOA4, MED24, BRD8, ATP5MG, SEC23IP,
LCN6, DPH2, PEX26, HDAC1, PITRM1, CYP4F11, EPC1, STX10, DARS2

Gene list: KYSE-270
